Relations of Homo sapiens BRIP1 in curated interaction databases, through Pathway Commons

BRIP1 interacts with ABRAXAS1 (IntAct) [PMID 17525340]; APEX1 (BioGRID) [PMID 34079125]; ASF1A (BioGRID) [PMID 34079125]; AVIL (IntAct/BioGRID) [PMID 28514442, 33961781]; BARD1 (BioGRID) [PMID 16391231, 17664283, 18628483, 20451671, 25252691, 27399284]; BLM (IntAct/BioGRID) [PMID 21240188, 24895130]; BRCA1 (BIND/IntAct/DIP/BioGRID/HPRD) [PMID 11301010, 11877378, 14576432, 14576433, 14578343, 15125843 and 32 more]; BRCA2 (IntAct/DIP/BioGRID) [PMID 17664283, 19369211]; BRCC3 (BioGRID) [PMID 17664283]; CARNMT1 (IntAct/BioGRID) [PMID 26186194, 28514442, 33961781]; CBX3 (BioGRID) [PMID 27399284]; CDK8 (IntAct/BioGRID) [PMID 29568061]; CIAO1 (BioGRID) [PMID 23585563, 37689310]; CIAO2B (IntAct/BioGRID) [PMID 23585563]; CIAO3 (BioGRID) [PMID 23585563]; COP1 (BioGRID) [PMID 37689310]; CREBBP (BioGRID) [PMID 22792074]; CRTAC1 (IntAct/BioGRID) [PMID 28514442, 33961781]; CRYL1 (IntAct/BioGRID) [PMID 28514442]; CUL3 (BioGRID) [PMID 35563538]; DOCK5 (IntAct/BioGRID) [PMID 28514442, 33961781]; DRC3 (BioGRID) [PMID 33961781]; ELAVL1 (IntAct/BioGRID) [PMID 34591612]; ETAA1 (BioGRID) [PMID 27723720]; FANCD2 (BioGRID) [PMID 25070891, 26336824, 31180492].
BRIP1 interacts with FHL3 (IntAct/BioGRID) [PMID 26186194, 28514442, 33961781]; GATD1 (IntAct/BioGRID) [PMID 28514442, 33961781]; GFOD1 (IntAct/BioGRID) [PMID 26186194, 28514442, 33961781]; H3-3A (BioGRID) [PMID 36089195]; H3-3B (BioGRID) [PMID 36089195]; H3C1 (BioGRID) [PMID 27399284, 36089195]; H3C10 (BioGRID) [PMID 27399284, 36089195]; H3C11 (BioGRID) [PMID 27399284, 36089195]; H3C12 (BioGRID) [PMID 27399284, 36089195]; H3C2 (BioGRID) [PMID 27399284, 36089195]; H3C3 (BioGRID) [PMID 27399284, 36089195]; H3C4 (BioGRID) [PMID 27399284, 36089195]; H3C6 (BioGRID) [PMID 27399284, 36089195]; H3C7 (BioGRID) [PMID 27399284, 36089195]; H3C8 (BioGRID) [PMID 27399284, 36089195]; HDAC3 (BioGRID) [PMID 22792074]; HDAC6 (BioGRID) [PMID 33961781]; HNF4A (BIND) [PMID 14988562]; HNRNPC (BioGRID) [PMID 23585894]; HSD17B14 (IntAct/BioGRID) [PMID 32296183, 33961781]; IL17RA (IntAct/BioGRID) [PMID 28514442]; LINC02870 (BioGRID) [PMID 33961781]; LIPH (IntAct/BioGRID) [PMID 26186194, 28514442, 33961781]; LMNA (BioGRID) [PMID 22412018, 34079125]; LYPD4 (IntAct/BioGRID) [PMID 28514442, 33961781].
BRIP1 interacts with MAGEA9 (BioGRID) [PMID 33961781]; MAGEA9B (BioGRID) [PMID 33961781]; MLH1 (IntAct/BioGRID) [PMID 16391231, 17148452, 17581638, 20173781, 20978114, 22792074 and 7 more]; MMS19 (IntAct/BioGRID) [PMID 22678361, 22678362, 23585563]; MRE11 (BioGRID) [PMID 16391231, 23530059]; NBN (BioGRID) [PMID 16391231, 23530059]; NCAPH2 (IntAct/BioGRID) [PMID 28514442, 33961781]; NDOR1 (BioGRID) [PMID 33961781]; NOL4 (BioGRID) [PMID 33961781]; NUP43 (BioGRID) [PMID 37689310]; NUP50 (BioGRID) [PMID 34079125]; OC90 (BioGRID) [PMID 33961781]; PALB2 (IntAct/DIP/BioGRID) [PMID 19369211]; PIAS4 (BioGRID) [PMID 33961781]; PLEKHA4 (BioGRID) [PMID 31091453]; PMS1 (IntAct/BioGRID) [PMID 17148452, 34591612]; PMS2 (IntAct/BioGRID) [PMID 17148452, 17581638, 20978114, 22968820, 26496610, 34591612]; POLN (BioGRID) [PMID 26269593]; POMK (IntAct/BioGRID) [PMID 26186194, 28514442, 33961781]; PPP4R1L (BioGRID) [PMID 33961781]; PRPS2 (BioGRID) [PMID 33961781]; PSMD14 (BioGRID) [PMID 30745168]; PSME1 (BioGRID) [PMID 33961781]; PTGES3 (BioGRID) [PMID 33961781]; RAD50 (BioGRID) [PMID 23530059].
BRIP1 interacts with RAD51 (IntAct/DIP) [PMID 19369211]; RAD51D (IntAct/BioGRID) [PMID 28514442]; RBBP8 (IntAct/DIP) [PMID 19369211]; RPA1 (IntAct/DIP/BioGRID) [PMID 17596542, 19369211, 20159562]; SIRT1 (BioGRID) [PMID 22792074]; SLC31A1 (BioGRID) [PMID 33961781]; SLX4 (BioGRID) [PMID 37071664]; SMC5 (IntAct) [PMID 36373674]; SNAP91 (BioGRID) [PMID 33961781]; SNRNP40 (BioGRID) [PMID 37689310]; SPTA1 (BioGRID) [PMID 16889989]; TERF2IP (BioGRID) [PMID 34079125]; TIPARP (BioGRID) [PMID 35439318]; TLE3 (BioGRID) [PMID 37689310]; TLK2 (IntAct) [PMID 33323470]; TOPBP1 (BioGRID) [PMID 16391231, 20159562, 21127055, 23157317, 24573678, 30295604 and 1 more]; TRIM52 (BioGRID) [PMID 33961781]; TULP2 (IntAct/BioGRID) [PMID 28514442, 33961781]; USP37 (BioGRID) [PMID 26299517]; VAPB (IntAct/BioGRID) [PMID 26186194, 28514442, 33961781]; VWA5A (IntAct/BioGRID) [PMID 28514442, 33961781].
BRIP1 is in a complex with BRCA1 (CORUM) [PMID 11301010].